Organism: Homo sapiens
Source: Enrichr library Orphanet Augmented 2021
Set type: genes associated with a disease
Resource: http://www.orphadata.org/

Genes (101):
HAO1, CLYBL, F9, EPHX2, UGT2B10, ORM1, SLC2A2, MBL2, ALB, F7, ITIH3, TTR, CYP27A1, SLC17A2, DAB1, NAT8, CRP, F5, HABP2, ACSM5, SLC17A1, PON1, HPR, CYP3A7, NR1I2,
BHMT, ITIH1, TPPP2, ORM2, KNG1, APCS, SLC22A10, C6, TMEM176B, CCND2P1, MTND4P20, SLC5A9, C3P1, CYP2C8, CRIP3, MST1L, APOB, RGN, SERPINA4, LPA, PAH, AKR1C4, HPN, ITIH2, SERPINA7,
SERPINA11, FETUB, SERPINC1, UGT2B4, HAO2, TMEM176A, DBH, UGT3A1, ABCG8, ACACB, ADH1A, ADHFE1, TMEM82, FXYD1, OTC, F13B, ITIH4, CYP2A6, HPX, F11, CYP4V2, CYP4A11, UROC1, SLC22A7, APOC3,
TMEM220, C8B, CFHR5, C8A, ACOT12, SLC17A3, AFM, HJV, AMT, PIPOX, CFHR2, APOA5, APOA1, GC, ALDOB, DAO, DPYS, AGXT2, SAA4, HP, PLA2G12B, GATM, GYS2, CYP3A4, PLG,
KLKB1

Gene list: Congenital prekallikrein deficiency ORPHA:749
